GO term: sialyltransferase activity
Species: Sus scrofa
Database: Gene Ontology annotations
Description: Catalysis of the transfer of sialic acid to an acceptor molecule, typically the terminal portions of the sialylated glycolipids (gangliosides) or to the N- or O-linked sugar chains of glycoproteins.
Identifier: GO:0008373
Parent terms: is a glycosyltransferase activity
Child terms with annotated genes: alpha-N-acetylgalactosaminide alpha-2,6-sialyltransferase activity (6); alpha-N-acetylneuraminate alpha-2,8-sialyltransferase activity (5); beta-galactoside alpha-2,6-sialyltransferase activity (2); beta-galactoside (CMP) alpha-2,3-sialyltransferase activity (4); N-acetyllactosaminide alpha-2,3-sialyltransferase activity (3); beta-D-galactosyl-(1->3)-N-acetyl-beta-D-galactosaminide alpha-2,3- sialyltransferase activity (3); alpha-N-acetylneuraminyl-2,3-beta-galactosyl-1,3-N-acetyl-galactosaminide 6-alpha-sialyltransferase activity (2); lactosylceramide alpha-2,3-sialyltransferase activity (1)
Aspect: molecular function
Evidence codes: IBA biological aspect of ancestor; IEA electronic annotation

Genes annotated directly (1):
- ST3GAL6 (ST3 beta-galactoside alpha-2,3-sialyltransferase 6): enables, IEA; IBA

Genes annotated directly: enables, IEA (20):
C17H20orf173 ST3GAL1 ST3GAL2 ST3GAL3 ST3GAL4 ST3GAL5 ST6GAL1 ST6GAL2 ST6GALNAC1 ST6GALNAC2 ST6GALNAC3 ST6GALNAC4 ST6GALNAC5 ST6GALNAC6 ST8SIA1 ST8SIA2 ST8SIA3 ST8SIA4 ST8SIA5 ST8SIA6
